GO term: lipoprotein particle receptor binding
Species: Xenopus tropicalis
Database: Gene Ontology annotations
Description: Binding to a lipoprotein particle receptor.
Identifier: GO:0070325
Parent terms: is a signaling receptor binding
Child terms with annotated genes: low-density lipoprotein particle receptor binding (2); very-low-density lipoprotein particle receptor binding (1)
Aspect: molecular function
Evidence codes: IBA biological aspect of ancestor; IEA electronic annotation

Genes annotated directly (1):
- reln (reelin): enables, IEA; IBA

Further genes annotated to more specific terms (2):
- apob (apolipoprotein B)
- lrpap1 (LDL receptor related protein associated protein 1)
